RPS6KB2 (Homo sapiens): relations recorded in curated interaction databases

RPS6KB2 interacts with ACACA (IntAct/BioGRID) [PMID 32707033]; ACACB (IntAct/BioGRID) [PMID 32707033]; ACP3 (BioGRID) [PMID 25324306]; ACTA1 (BioGRID) [PMID 25324306]; ACTG1 (BioGRID) [PMID 25324306]; AIFM1 (BioGRID) [PMID 25324306]; AKT1 (BioGRID) [PMID 35271311]; ALB (BioGRID) [PMID 25324306]; ALG1 (BioGRID) [PMID 25324306]; ANKMY2 (BioGRID) [PMID 25324306]; ANXA2 (BioGRID) [PMID 25324306]; ASPH (BioGRID) [PMID 30320934]; ATF1 (BioGRID) [PMID 25324306]; ATP1A1 (BioGRID) [PMID 25324306]; ATP5F1A (IntAct/BioGRID) [PMID 21988832, 25324306]; BAG2 (BioGRID) [PMID 25324306]; BAP1 (BioGRID) [PMID 34591877]; BRAF (IntAct/BioGRID) [PMID 16810323, 21625473, 25324306]; BTK (BioGRID) [PMID 16640565]; BUD23 (BioGRID) [PMID 25324306]; CAD (BioGRID) [PMID 25324306]; CAPRIN1 (BioGRID) [PMID 25324306]; CAPZA1 (BioGRID) [PMID 25324306]; CCDC124 (BioGRID) [PMID 25324306]; CCDC47 (IntAct/BioGRID) [PMID 30021884].
RPS6KB2 interacts with CCT2 (BioGRID) [PMID 25324306]; CCT3 (BioGRID) [PMID 25324306]; CCT4 (BioGRID) [PMID 25324306]; CCT5 (BioGRID) [PMID 25324306]; CCT6A (BioGRID) [PMID 25324306]; CCT7 (BioGRID) [PMID 25324306]; CCT8 (BioGRID) [PMID 25324306]; CDC37 (BioGRID) [PMID 25324306, 33961781]; CDC45 (BioGRID) [PMID 25324306]; CDC5L (IntAct) [PMID 20467437]; CEP76 (BioGRID) [PMID 33961781]; CFL1 (BioGRID) [PMID 25324306]; CFTR (IntAct) [PMID 35156780]; CLNS1A (BioGRID) [PMID 25324306]; COASY (IntAct) [PMID 15589845]; COPB2 (IntAct/BioGRID) [PMID 32707033]; CSNK2B (IntAct/BioGRID) [PMID 21988832, 33961781]; DDB1 (BioGRID) [PMID 25324306]; DDX1 (BioGRID) [PMID 25324306]; DDX17 (BioGRID) [PMID 25324306]; DDX21 (BioGRID) [PMID 30320934]; DDX3X (BioGRID) [PMID 25324306]; DDX5 (BioGRID) [PMID 25324306, 30320934]; DDX6 (BioGRID) [PMID 25324306]; DHX9 (BioGRID) [PMID 25324306, 30320934].
RPS6KB2 interacts with DNAJA1 (BioGRID) [PMID 25324306]; DNAJA2 (BioGRID) [PMID 25324306]; DNAJB1 (BioGRID) [PMID 25324306]; DNAJC7 (BioGRID) [PMID 25324306]; ECH1 (IntAct/BioGRID) [PMID 32707033]; EEF1A1 (BioGRID) [PMID 25324306]; EEF1G (BioGRID) [PMID 25324306]; EEF2K (IntAct) [PMID 11500364]; EIF2S2 (BioGRID) [PMID 25324306]; EIF2S3 (BioGRID) [PMID 30320934]; EIF3B (BioGRID) [PMID 25324306]; EIF3L (IntAct/BioGRID) [PMID 32707033]; EP300 (BioGRID) [PMID 19961954]; ESR2 (BioGRID) [PMID 29509190]; EWSR1 (BioGRID) [PMID 25324306]; FBXO25 (BioGRID) [PMID 23940030]; FKBP5 (BioGRID) [PMID 25324306, 33961781]; FKBP8 (BioGRID) [PMID 25324306]; FUS (BioGRID) [PMID 25324306]; FYN (BioGRID) [PMID 16640565]; G3BP1 (BioGRID) [PMID 25324306, 30320934]; GDF5 (BioGRID) [PMID 25324306]; GTF2I (BioGRID) [PMID 25324306]; HAT1 (BioGRID) [PMID 25324306]; HLA-A (BioGRID) [PMID 25324306].
RPS6KB2 interacts with HNRNPA1 (BioGRID) [PMID 25324306]; HNRNPA2B1 (BioGRID) [PMID 25324306]; HNRNPK (BioGRID) [PMID 25324306]; HNRNPM (BioGRID) [PMID 25324306]; HNRNPU (BioGRID) [PMID 25324306]; HSP90AA1 (BioGRID) [PMID 25324306, 33961781]; HSP90AA5P (BioGRID) [PMID 33961781]; HSP90AB1 (BioGRID) [PMID 25324306]; HSPA14 (BioGRID) [PMID 25324306]; HSPA1A (BioGRID) [PMID 25324306]; HSPA1B (BioGRID) [PMID 25324306]; HSPA4L (BioGRID) [PMID 25324306]; HSPA5 (BioGRID) [PMID 25324306]; HSPA6 (BioGRID) [PMID 25324306]; HSPA7 (BioGRID) [PMID 25324306]; HSPA8 (BioGRID) [PMID 25324306]; HSPA9 (BioGRID) [PMID 25324306]; HSPD1 (BioGRID) [PMID 25324306]; HSPH1 (BioGRID) [PMID 25324306]; IGF2BP1 (BioGRID) [PMID 25324306]; IKBKG (IntAct/BioGRID) [PMID 20098747]; IPO5 (BioGRID) [PMID 25324306]; IPO7 (BioGRID) [PMID 25324306]; IQGAP1 (BioGRID) [PMID 25324306]; JUN (IntAct) [PMID 25609649].
RPS6KB2 interacts with KAT2B (BioGRID) [PMID 19961954]; KIAA1549 (BioGRID) [PMID 16810323, 25324306]; KIF2A (BioGRID) [PMID 25324306]; KIF5B (BioGRID) [PMID 25324306]; KRT1 (BioGRID) [PMID 25324306]; KRT10 (BioGRID) [PMID 25324306]; KRT13 (BioGRID) [PMID 25324306]; KRT14 (BioGRID) [PMID 25324306]; KRT16 (BioGRID) [PMID 25324306]; KRT2 (BioGRID) [PMID 25324306]; KRT5 (BioGRID) [PMID 25324306]; KRT6A (BioGRID) [PMID 25324306]; KRT9 (BioGRID) [PMID 25324306]; LRPPRC (BioGRID) [PMID 25324306]; LRRC15 (BioGRID) [PMID 25324306]; LRRK2 (IntAct/BioGRID) [PMID 29513927]; LTV1 (BioGRID) [PMID 25324306]; LUC7L2 (BioGRID) [PMID 35271311]; LYN (BioGRID) [PMID 16640565]; LYZ (BioGRID) [PMID 25324306]; MAGED1 (BioGRID) [PMID 25324306]; MAGED2 (BioGRID) [PMID 25324306]; MAPK8IP2 (IntAct/BioGRID) [PMID 21900206]; MCM3 (BioGRID) [PMID 25324306]; MOV10 (BioGRID) [PMID 22658674].
RPS6KB2 interacts with MRPS22 (BioGRID) [PMID 25324306]; MSH6 (BioGRID) [PMID 25324306]; MTOR (BioGRID) [PMID 9465032]; MYO1C (BioGRID) [PMID 25324306]; NCL (BioGRID) [PMID 25324306, 30320934]; NEDD4L (BioGRID) [PMID 19953087]; NME3 (BioGRID) [PMID 25324306]; NONO (BioGRID) [PMID 25324306]; NPM1 (BioGRID) [PMID 25324306]; NPY4R (BioGRID) [PMID 25324306]; NQO2 (BioGRID) [PMID 36736316]; NUDC (BioGRID) [PMID 25324306]; NXF1 (BioGRID) [PMID 22658674]; PABPC1 (BioGRID) [PMID 30320934]; PCBP1 (BioGRID) [PMID 25324306]; PCMT1 (BioGRID) [PMID 25324306]; PCNA (BioGRID) [PMID 25324306]; PDCD4 (BioGRID) [PMID 25324306]; PDGFRB (BioGRID) [PMID 16640565]; PHGDH (BioGRID) [PMID 25324306]; POLDIP3 (BioGRID) [PMID 25324306]; PPM1B (BioGRID) [PMID 30320934]; PPM1G (BioGRID) [PMID 25324306]; PPP2CA (BioGRID) [PMID 25324306]; PPP2R1A (BioGRID) [PMID 25324306].
RPS6KB2 interacts with PPP2R2A (BioGRID) [PMID 25324306]; PPP6R1 (BioGRID) [PMID 25324306]; PPP6R3 (BioGRID) [PMID 25324306]; PRDX1 (BioGRID) [PMID 25324306]; PRKCE (IntAct/BioGRID) [PMID 16810323, 21625473]; PRKN (BioGRID) [PMID 35509820]; PRMT1 (BioGRID) [PMID 25324306]; PRSS3 (BioGRID) [PMID 25324306]; PSMC1 (BioGRID) [PMID 25324306]; PSMC2 (BioGRID) [PMID 25324306]; PSMC3 (BioGRID) [PMID 25324306]; PSMD3 (BioGRID) [PMID 25324306]; PSPC1 (BioGRID) [PMID 25324306]; PTGES3 (BioGRID) [PMID 25324306]; RARA (BioGRID) [PMID 25324306]; RBBP7 (BioGRID) [PMID 25324306]; RIN2 (BioGRID) [PMID 36736316]; RPL10 (BioGRID) [PMID 30320934]; RPL10A (BioGRID) [PMID 30320934]; RPL11 (BioGRID) [PMID 30320934]; RPL12 (BioGRID) [PMID 30320934]; RPL13 (BioGRID) [PMID 25324306]; RPL14 (BioGRID) [PMID 25324306, 30320934]; RPL17 (BioGRID) [PMID 25324306]; RPL18 (BioGRID) [PMID 30320934].
RPS6KB2 interacts with RPL19 (BioGRID) [PMID 25324306]; RPL21 (BioGRID) [PMID 30320934]; RPL22L1 (BioGRID) [PMID 25324306]; RPL23A (BioGRID) [PMID 25324306]; RPL24 (BioGRID) [PMID 25324306, 30320934]; RPL26 (BioGRID) [PMID 25324306]; RPL27 (BioGRID) [PMID 30320934]; RPL3 (BioGRID) [PMID 30320934]; RPL30 (BioGRID) [PMID 30320934]; RPL32 (BioGRID) [PMID 30320934]; RPL4 (BioGRID) [PMID 30320934]; RPL6 (BioGRID) [PMID 30320934]; RPL7 (BioGRID) [PMID 30320934]; RPL7A (BioGRID) [PMID 30320934]; RPL8 (BioGRID) [PMID 25324306, 30320934]; RPL9 (BioGRID) [PMID 30320934]; RPL9P7 (BioGRID) [PMID 30320934]; RPL9P8 (BioGRID) [PMID 30320934]; RPLP0 (BioGRID) [PMID 30320934]; RPLP2 (BioGRID) [PMID 30320934]; RPN1 (BioGRID) [PMID 25324306]; RPS13 (BioGRID) [PMID 30320934]; RPS14 (BioGRID) [PMID 25324306]; RPS15A (BioGRID) [PMID 30320934]; RPS17 (BioGRID) [PMID 25324306].
RPS6KB2 interacts with RPS18 (BioGRID) [PMID 25324306, 30320934]; RPS19 (BioGRID) [PMID 25324306]; RPS2 (BioGRID) [PMID 25324306, 30320934]; RPS24 (BioGRID) [PMID 30320934]; RPS25 (BioGRID) [PMID 25324306]; RPS26 (BioGRID) [PMID 30320934]; RPS3 (BioGRID) [PMID 25324306, 30320934]; RPS3A (BioGRID) [PMID 25324306, 30320934]; RPS4X (BioGRID) [PMID 25324306]; RPS5 (BioGRID) [PMID 25324306]; RPS6 (IntAct/BioGRID) [PMID 16810323, 25324306, 30320934]; RPS7 (BioGRID) [PMID 25324306, 30320934]; RPS8 (BioGRID) [PMID 25324306, 30320934]; RTCB (BioGRID) [PMID 25324306]; RUVBL1 (BioGRID) [PMID 25324306]; RUVBL2 (BioGRID) [PMID 25324306]; SERBP1 (BioGRID) [PMID 25324306]; SERPINH1 (BioGRID) [PMID 36736316]; SFPQ (BioGRID) [PMID 25324306]; SHROOM3 (BioGRID) [PMID 25324306]; SINHCAF (BioGRID) [PMID 25324306]; SLC25A5 (BioGRID) [PMID 25324306]; SLC3A2 (BioGRID) [PMID 25324306]; SNRPB (BioGRID) [PMID 25324306]; SNRPE (BioGRID) [PMID 25324306].
RPS6KB2 interacts with SNW1 (IntAct) [PMID 20467437]; SRC (BioGRID) [PMID 16640565]; SRPK1 (IntAct/BioGRID) [PMID 23602568]; SRSF1 (BioGRID) [PMID 35271311]; SRSF2 (BioGRID) [PMID 30320934]; SSR1 (BioGRID) [PMID 25324306]; STRBP (BioGRID) [PMID 22939629]; STUB1 (BioGRID) [PMID 25324306]; SUB1 (IntAct/BioGRID) [PMID 32707033]; SUGT1 (BioGRID) [PMID 25324306]; SYK (BioGRID) [PMID 16640565]; TAF15 (BioGRID) [PMID 25324306]; TCP1 (BioGRID) [PMID 25324306]; TFAM (BioGRID) [PMID 25324306]; TIMM13 (IntAct/BioGRID) [PMID 32707033]; TIMM50 (BioGRID) [PMID 25324306]; TIMM8A (IntAct/BioGRID) [PMID 32707033]; TIMM8B (IntAct/BioGRID) [PMID 32707033]; TMA16 (BioGRID) [PMID 35271311]; TUBA1B (BioGRID) [PMID 25324306]; TUBA1C (BioGRID) [PMID 25324306]; TUBB (BioGRID) [PMID 25324306]; TUBB3 (BioGRID) [PMID 25324306]; TUBB4B (BioGRID) [PMID 25324306]; TUBB6 (BioGRID) [PMID 25324306].
RPS6KB2 interacts with TUFM (BioGRID) [PMID 25324306]; USP7 (BioGRID) [PMID 25324306]; USP9X (BioGRID) [PMID 25324306]; WRNIP1 (BioGRID) [PMID 25324306]; XRCC5 (BioGRID) [PMID 25324306]; YBX1 (BioGRID) [PMID 25324306]; YTHDF2 (BioGRID) [PMID 25324306]; YWHAH (BioGRID) [PMID 25324306]; YWHAQ (BioGRID) [PMID 25324306]; ZC3HAV1 (BioGRID) [PMID 30320934]; ZNF90 (BioGRID) [PMID 30320934]; ZRANB1 (BioGRID) [PMID 35944360].